congenital myasthenic syndrome 14
Homo sapiens, GenCC gene-disease validity submissions

Identifier: MONDO:0014543

Genes (1):
- ALG2 (ALG2 alpha-1,3/1,6-mannosyltransferase): strong (autosomal recessive, Genomics England PanelApp); strong (autosomal recessive, Labcorp Genetics (formerly Invitae)) PMID:12684507 PMID:23404334; moderate (autosomal recessive, PanelApp Australia) PMID:23404334 PMID:24461433
